Organism: Homo sapiens
Source: Gene Ontology annotations
Aspect: biological process
Evidence codes: IBA biological aspect of ancestor; IDA direct assay; IEA electronic annotation; IMP mutant phenotype; ISS sequence or structural similarity

Genes annotated directly (6):
- ATM (ATM serine/threonine kinase): involved in, IMP PMID:17694070; IMP PMID:26586427; IBA; IEA
- DHX36 (DEAH-box helicase 36): involved in, IMP PMID:21149580
- HNRNPA2B1 (heterogeneous nuclear ribonucleoprotein A2/B1): involved in, ISS
- NAF1 (nuclear assembly factor 1 ribonucleoprotein): acts upstream of, IMP PMID:27510903
- RTEL1 (regulator of telomere elongation helicase 1): involved in, IMP PMID:23959892
- TNKS (tankyrase): involved in, IDA (has input TERT) PMID:12782650

Further genes annotated to more specific terms (20):
- ATR (ATR checkpoint kinase)
- CCT2 (chaperonin containing TCP1 subunit 2)
- CCT3 (chaperonin containing TCP1 subunit 3)
- CCT4 (chaperonin containing TCP1 subunit 4)
- CCT5 (chaperonin containing TCP1 subunit 5)
- CCT6A (chaperonin containing TCP1 subunit 6A)
- CCT7 (chaperonin containing TCP1 subunit 7)
- CCT8 (chaperonin containing TCP1 subunit 8)
- CTNNB1 (catenin beta 1)
- DKC1 (dyskerin pseudouridine synthase 1)
- FBXO4 (F-box protein 4)
- HNRNPA1 (heterogeneous nuclear ribonucleoprotein A1)
- HNRNPD (heterogeneous nuclear ribonucleoprotein D)
- HSP90AA1 (heat shock protein 90 alpha family class A member 1)
- PARN (poly(A)-specific ribonuclease)
- POT1 (protection of telomeres 1)
- PTGES3 (prostaglandin E synthase 3)
- TCP1 (t-complex 1)
- TNKS2 (tankyrase 2)
- WRAP53 (WD repeat containing antisense to TP53)

GO term: positive regulation of telomere maintenance via telomere lengthening
Any process that activates or increases the frequency, rate or extent of telomere maintenance via telomere lengthening.
Identifier: GO:1904358
Synonyms: up regulation of telomere maintenance via telomere lengthening; up-regulation of telomere maintenance via telomere lengthening; upregulation of telomere maintenance via telomere lengthening
Parent terms: is a positive regulation of telomere maintenance; is a regulation of telomere maintenance via telomere lengthening
Regulates: positively regulates telomere maintenance via telomere lengthening
Child terms with annotated genes: positive regulation of telomere maintenance via telomerase (23)
